Organism: Drosophila melanogaster
Source: Alliance of Genome Resources disease annotations
Evidence codes: IEA electronic annotation

Associated genes (8):
- hth (homothorax): implicated via orthology, IEA based on CUP9 (Sce), Meis1 (Mmu), unc-62 (Cel)
- Dop2R (Dopamine 2-like receptor): implicated via orthology, IEA based on Drd3 (Mmu)
- vis (vismay): implicated via orthology, IEA based on CUP9 (Sce)
- achi (achintya): implicated via orthology, IEA based on CUP9 (Sce)
- BTBD9 (BTB (POZ) domain containing 9): implicated, CEA (BTBD9<wlst2>) PMID:22658601; CEA (BTBD9<wlst1>) PMID:22658601; CEA (P{GD9543}unspecified) PMID:22658601 | implicated via orthology, IEA based on Btbd9 (Mmu)
- Mvl (Malvolio): marker via orthology, IEA based on SLC11A2 (Hsa)
- Lar (Leukocyte-antigen-related-like): marker via orthology, IEA based on Ptprd (Rno)
- Tsf2 (Transferrin 2): implicated via orthology, IEA based on TF (Hsa)

Disease: restless legs syndrome
A central nervous system disease characterized by throbbing, pulling creeping or other unpleasant sensations in the legs and the irresistible urge to move them.
Identifier: DOID:0050425
Synonyms: Ekbom syndrome; hereditary acromelalgia; PERIODIC LIMB MOVEMENTS IN SLEEP; Restless Legs; Restless Leg Syndrome; WED
Parent terms: is a syndrome; is a Intrinsic Sleep Disorders; is a Parasomnias
